Disease: autosomal recessive intellectual developmental disorder 51
Species: Danio rerio
Database: Alliance of Genome Resources disease annotations
Description: An autosomal recessive intellectual developmental disorder that has material basis in homozygous mutation in the HNMT gene on chromosome 2q22.
Identifier: DOID:0081214
Synonyms: INTELLECTUAL DISABILITY, AUTOSOMAL RECESSIVE 51; Mental Retardation, Autosomal Recessive 51; MRT51
Parent terms: is a autosomal recessive intellectual developmental disorder
Evidence codes: IEA electronic annotation

Associated genes (1):
- hnmt (histamine N-methyltransferase): implicated via orthology, IEA based on HNMT (Hsa)
